GOCC_INSULIN_RESPONSIVE_COMPARTMENT
Homo sapiens, MSigDB 2026.2.Hs, GO cellular component

insulin-responsive compartment

Exact source: GO:0032593

Members (8):
- DENND4C (DENN domain containing 4C)
- EPHA5 (EPH receptor A5)
- MYO5A (myosin VA)
- RAB10 (RAB10, member RAS oncogene family)
- RAB13 (RAB13, member RAS oncogene family)
- RAB4A (RAB4A, member RAS oncogene family)
- RAB4B (RAB4B, member RAS oncogene family)
- SLC2A4 (solute carrier family 2 member 4)
